epithelial cell development (GO:0002064)
Drosophila melanogaster, FlyEnrichr library GO Biological Process 2018

Set type: genes annotated to a Gene Ontology biological process

Genes (10):
Abl, aPKC, CG41099, colt, cyr, ena, garz, grh, pim, sgg
